Organism: Rattus norvegicus
Source: Alliance of Genome Resources disease annotations
Evidence codes: IEA electronic annotation

Associated genes (3):
- Rint1 (RAD50 interactor 1): implicated via orthology, IEA based on RINT1 (Hsa)
- Trmu (tRNA mitochondrial 2-thiouridylase): implicated via orthology, IEA based on TRMU (Hsa)
- Nbas (NBAS subunit of NRZ tethering complex): implicated via orthology, IEA based on NBAS (Hsa)

Further genes annotated to more specific terms (1):
- Lars1 (leucyl-tRNA synthetase 1)

Disease: infantile liver failure syndrome
A syndrome that is characterized by acute liver failure, that occurs in the first year of life, which manifests with failure to thrive, hypotonia, moderate global developmental delay, seizures, abnormal liver function tests, microcytic anemia and elevated serum lactate.
Identifier: DOID:0080716
Parent terms: is a syndrome; is a Acute Liver Failure
Child terms with annotated genes: infantile liver failure syndrome 1 (1)
